GOMF_PROTEIN_MEMBRANE_ADAPTOR_ACTIVITY
Mus musculus, MSigDB 2026.2.Mm, GO molecular function

protein-membrane adaptor activity

Exact source: GO:0043495

Members (67):
- Gpr179 (G protein-coupled receptor 179)
- Samd14 (sterile alpha motif domain containing 14)
- Sun3 (Sad1 and UNC84 domain containing 3)
- Get1 (guided entry of tail-anchored proteins factor 1)
- Emp2 (epithelial membrane protein 2)
- Pdcd6 (programmed cell death 6)
- Atg2b (autophagy related 2B)
- Atg16l1 (autophagy related 16 like 1)
- Sec16b (SEC16 homolog B, endoplasmic reticulum export factor)
- Sbf1 (SET binding factor 1)
- Lamtor2 (late endosomal/lysosomal adaptor, MAPK and MTOR activator 2)
- Actr1a (ARP1 actin-related protein 1A, centractin alpha)
- Gabarapl1 (GABA type A receptor associated protein like 1)
- Kras (Kras proto-oncogene, GTPase)
- Rraga (Ras-related GTP binding A)
- Uqcc4 (ubiquinol-cytochrome c reductase complex assembly factor 4)
- Actr1b (ARP1 actin-related protein 1B, centractin beta)
- Tmco3
- Acbd3 (acyl-Coenzyme A binding domain containing 3)
- Amer3 (APC membrane recruitment 3)
- Hip1r (huntingtin interacting protein 1 related)
- Syne2 (spectrin repeat containing, nuclear envelope 2)
- Rapsn (receptor-associated protein of the synapse)
- Palm (paralemmin)
- Alg14 (asparagine-linked glycosylation 14)
- Atg2a (autophagy related 2A)
- Akap10 (A kinase anchor protein 10)
- Ank3 (ankyrin 3, epithelial)
- Nherf2 (NHERF family PDZ scaffold protein 2)
- Ppp1r9b (protein phosphatase 1, regulatory subunit 9B)
- Aifm1 (apoptosis-inducing factor, mitochondrion-associated 1)
- Spag4 (sperm associated antigen 4)
- Pdzk1 (PDZ domain containing 1)
- Atg14 (autophagy related 14)
- Cib1 (calcium and integrin binding 1)
- Cd53 (CD53 antigen)
- Akap6 (A kinase anchor protein 6)
- Hras (Hras proto-oncogene, GTPase)
- Sun5 (Sad1 and UNC84 domain containing 5)
- Prima1 (proline rich membrane anchor 1)
- Vps8 (VPS8 CORVET complex subunit)
- Pmp22 (peripheral myelin protein 22)
- Nup153 (nucleoporin 153)
- Sun2 (Sad1 and UNC84 domain containing 2)
- Hip1 (huntingtin interacting protein 1)
- Myh9 (myosin, heavy polypeptide 9, non-muscle)
- Pex26 (peroxisomal biogenesis factor 26)
- Rragc (Ras-related GTP binding C)
- Sun1 (Sad1 and UNC84 domain containing 1)
- Sec16a (SEC16 homolog A, endoplasmic reticulum export factor)
- Rb1cc1 (RB1-inducible coiled-coil 1)
- Dctn2 (dynactin 2)
- Vapa (vesicle-associated membrane protein, associated protein A)
- Jup (junction plakoglobin)
- Trp53inp1 (transformation related protein 53 inducible nuclear protein 1)
- Sit1 (suppression inducing transmembrane adaptor 1)
- Paqr3 (progestin and adipoQ receptor family member III)
- Nherf1 (NHERF family PDZ scaffold protein 1)
- Syne1 (spectrin repeat containing, nuclear envelope 1)
- Epb41l3 (erythrocyte membrane protein band 4.1 like 3)
- Vapb (vesicle-associated membrane protein, associated protein B and C)
- Nherf4 (NHERF family PDZ scaffold protein 4)
- Amer1 (APC membrane recruitment 1)
- Vps41 (VPS41 HOPS complex subunit)
- Amer2 (APC membrane recruitment 2)
- Trp53inp2 (transformation related protein 53 inducible nuclear protein 2)
- Lamtor1 (late endosomal/lysosomal adaptor, MAPK and MTOR activator 1)
